# ZNF879 (zinc finger protein 879)

Organism: Homo sapiens
Source: ChEA3 tissue library, lung
Content: genes co-expressed with the factor in samples of this tissue

Co-expressed genes (300):
RP11-592P9.3, NDUFB1P1, CTC-661I16.2, AC074338.5, AC007390.4, RP13-24G8.2, HIGD1AP1, CTD-2062A1.2, RP11-572M11.2, AC096649.1, RP13-210D15.1, RP13-824C8.2, TRAJ34, CTC-512J12.7, AC025750.7, AC074117.13, RPS2P39, RP11-311P8.2, PTP4A1P2, TRAJ10, TRAJ47, TRBV23-1, AC004987.9, CBX3P4, MIMS3P,
CTD-2184D3.1, ETF1P1, ZNF222, RP11-848D3.4, AC138645.1, TRBV6-8, RP5-988G15.1, AC016629.7, RP11-227H15.7, RP5-827C21.1, MYL12BP2, RPS26P43, AC079807.3, RP4-758J24.4, MTCO1P3, CTNNA1P1, AC019097.7, RPS2P52, RP4-800G7.1, RP11-340I6.6, HAUS6P1, CTC-507E2.2, TRBJ1-2, TRAJ32, RP11-113A11.1,
HNRNPA1P20, TRBV6-3, SMIM18, RP11-2J18.1, TRAJ33, MAGOH2P, NPM1P2, SUMO1P3, TCP1P1, RP11-883G10.1, TPRX1, UPK3BP1, HK2P1, HMGB1P10, RPSAP45, SPATA2P1, AC007969.4, TRBJ2-5, RP11-804H8.5, SERPINH1P1, RP11-700P18.1, RP11-478C6.2, CTB-75G16.1, KRT8P4, ZNF211,
TRAV16, RP11-244J10.1, TRBV10-3, ABCF2P1, RP4-597J3.1, TRBJ2-2P, RP11-159H22.1, RP11-641C17.1, RPL7L1P10, HNRNPA1P22, METTL14, RNF138P1, TRBJ2-1, SEPTIN14P2, AC073052.1, DNAJB1P1, HNRNPA1P15, RPS27P23, RPS3AP12, TRBJ2-7, TRBJ2-4, ZNF221, PINX1, HNRNPA1P24, MBLAC1,
IGFLR1, ENSAP2, HENMT1, TRBV15, BRAP, TRBV6-2, THAP1, HNRNPA3P7, DAZAP2P1, SEC14L1P1, TRBJ2-2, SPAG11B, RPS27P29, INTS6P1, AC091654.7, TREX1, RPL7P48, RP11-344H11.5, RPL23AP58, FXYD7, RRN3P2, ARMC10P1, RPL19P21, DNAJA1P2, TBP,
EIF4A1P4, C10orf71, KATNBL1P6, EDRF1, TIGD7, MKRN2, ZFP2, PIGHP1, HNRNPA1P35, DUSP11, TRIM62, GPATCH3, TRGV5, CH17-125A10.1, RP11-80H5.5, RPL21P111, FANCB, RP11-15K19.2, HSPA8P9, RP11-305O4.2, GPKOW, XPOTP1, ZNF627, EEF1GP8, CHMP7,
RP11-766H1.1, AC005786.3, CALM2P3, ZNF230, CTD-2583A14.1, RPL23AP65, RP3-481F12.1, RP11-62H7.2, CDC23, TGIF2, ESS2, INSIG1, RP11-536C10.1, ALG1L15P, RP11-829H16.1, RP11-262H14.5, AC093850.1, ZNF586, KRT18P67, RP11-568J23.1, HNRNPC, MTND6P32, GLMN, NEMP2, ST7L,
SLC2A3P4, TRIP4, TRBJ2-3, RP4-583P15.14, RPL21P11, RP1-85D24.3, NLRP11, ATP8B4, RPL23AP55, SLC7A5P1, GPBP1, RP4-765C7.2, AC098614.1, ATXN7L2, TRAV13-1, EXOSC3, ZNF699, LEKR1, RPS26P31, C1DP1, RP11-526D8.11, LPXN, ZNF821, RP1-217P22.2, KASH5,
VRK2, FIP1L1, RP11-558O12.1, CTC-448F2.3, RP4-612B18.1, TPT1P9, AKAP10, NUP54, AC005262.4, JMJD7, SHQ1, RP3-522D1.2, ZNF501, GAPDHP21, RRP7BP, ZNF718, ALKBH1, ACTL10, RPL21P4, SNURF, RPL21P127, RP11-432N13.2, H3C4, PHF20, LDHD,
HSPD1P5, RP3-334F4.2, CTD-2021K4.1, PCIF1, CCDC142, TBC1D13, H4C3, SRBD1, RP1-169K13.3, FAM86HP, ZNF296, ZSCAN25, RNGTT, RP11-244H3.4, FANCD2OS, ZCCHC7, RP11-440K22.1, SLC25A40, TAF5, UFSP1, RPS12P23, RP11-274J2.1, PMS2P3, AL132640.1, DCP1B,
APBA3, HMGB1P37, PPP1CA, RPL3P1, RP11-490K7.1, MTERF3, ANKRD39, PRR23C, RBBP4P3, CWF19L2, CACYBPP2, RP11-77K12.1, RP5-862P8.3, TRBV29-1, ZNF786, CCDC126, DDX20, ELP3, AGAP2, SLC7A5P2, UBL5P2, P2RY8, MTCYBP32, HNRNPLL, MRPS30,
PIBF1, RASSF1, GNA15, ZBTB1, NUP88, HMGB1P9, RPS6KB2, CD79B, RP11-333A23.1, CD58, CDADC1, RPL21P17, C2orf42, SRFBP1, DNAJC28, RPS2P24, ELOVL4, RP11-474G23.1, CXorf58, TRAJ5, EIF4EP2, RP11-446E24.4, PTP4A2P1, RP11-134K1.2, RP11-715J22.1
